Organism: Homo sapiens
Source: Harmonizome dataset GO Biological Process Annotations 2025
Set type: biological process
Association: gene-biological process associations from curated gene annotations
Measurement: association by literature curation

Genes (8):
- FNIP1 (folliculin interacting protein 1)
- PDCD1 (programmed cell death 1)
- PRELID1 (PRELI domain containing 1)
- IDO1 (indoleamine 2,3-dioxygenase 1)
- LGALS16 (galectin 16)
- CCL5 (C-C motif chemokine ligand 5)
- IL10 (interleukin 10)
- PERP (p53 apoptosis effector related to PMP22)

Gene list: positive regulation of lymphocyte apoptotic process
Any process that activates or increases the frequency, rate or extent of lymphocyte death by apoptotic process. (Gene Ontology, GO_0070230)
Link: http://amigo.geneontology.org/amigo/term/GO:0070230
